Organism: Rattus norvegicus
Source: Alliance of Genome Resources disease annotations
Evidence codes: IEA electronic annotation

Associated genes (1):
- Col2a1 (collagen type II alpha 1 chain): implicated via orthology, IEA based on COL2A1 (Hsa)

Disease: spondyloepimetaphyseal dysplasia, Strudwick type
A spondyloepimetaphyseal dysplasia that has material basis in mutations in the COL2A1 gene which results in short stature and multiple skeletal abnormalities (lordosis, scoliosis, flattened vertebrae, pectus carinatum, coxa vara, clubfoot, and abnormal epiphyses or metaphyses).
Identifier: DOID:0080028
Synonyms: dappled metaphysis syndrome; SED Strudwick; SEMDC; SEMD, Strudwick type; SEMDSTWK; SMED, Strudwick type
Parent terms: is a autosomal dominant disease; is a spondyloepimetaphyseal dysplasia; is a syndrome
